Gene-disease associations from all sources, text mining included, DisGeNET
Organism: Homo sapiens

Lupus erythematosus, subacute: TRIM21, PRSS21
Lupus hepatitis: LGALS3, SH2D1A
Lupus vasculitis: SERP1
Lupus-like rash: VGLL3
Luteinizing Hormone Resistance, Female: LHCGR, GTF2A1L, STON1-GTF2A1L
Luteinizing hormone measurement: CRB1
Lyme carditis: IL10
Lymph node hypoplasia: BTK, IL2RG, PNP, DCLRE1C
Lymphadenosis: LEF1
Lymphangitis: ALK, EGFR, KRAS, STAT1
Lymphatic Vessel Tumors: TMEM94
Lymphatic obstruction: RIT1, SOX18
Lymphedema of lower extremity: FOLH1
Lymphedema-Distichiasis Syndrome with Renal Disease and Diabetes Mellitus: FOXC2
Lymphoblastic B-cell lymphoma: CSF1R, FCER2, MME, MYC
Lymphoblastic T-cell lymphoma: PDGFRA, FIP1L1, SIK1
Lymphocele: ABO, DNAH5, PCBD1, DNAI1, DNAAF3
Lymphocystis disease: IRF5, VDAC2, RACK1, NDUFA13
Lymphocyte count abnormal: SLC35A2
Lymphocytic Neurohypophysitis: RPH3A
Lymphocytic alveolitis: IL2, IL6
Lymphocytic dermatitis: CSF3
Lymphocytic hypopituitarism: CTLA4, ENO1, GH1, TBX19, CD274
Lymphocytic myocarditis: CD68, PTPRC, CCL11, CCL26, EMB
Lymphoepithelial malignant thymoma: CD274
Lymphoepithelioma-Like Hepatocellular Carcinoma: AFP, GPC3, NOTCH2
Lymphogranuloma Venereum: DHX9, HCL2, MAS1, CWC15
Lymphohistiocytoid Mesothelioma: CDKN2A, BAP1, H3P10
Lymphohistiocytosis: FHL3, HHEX
Lymphoid depletion: CD3D, CD3E, ITGAM, ITGB2
Lymphoma of colon: NCAM1
Lymphoma of intestine: BRAF
Lymphoma of kidney: SMUG1
Lymphomas in children: MYC
Lymphomatoid papulosis type A (CD-30 positive type): TNFRSF8, IL1R1, COIL, WDR48
Lymphoplasmacytoid immunocytoma: CCND1
Lymphoproliferative Syndrome, Ebv-Associated, Autosomal, 1: ITK
Lymphoproliferative disorder caused by methotrexate: MTX1
Lynch syndrome I (site-specific colonic cancer): EPCAM, MSH2, PMS1
Lysine Alpha-Ketoglutarate Reductase Deficiency Disease: AASS
